# ICD10:M3

Organism: Homo sapiens
Source: DISEASES (Jensen lab), knowledge channel; confidence from 1 to 5

Genes annotated directly (6):
- TTR (transthyretin): confidence 3, AmyCo
- SAA2 (serum amyloid A2): confidence 3, AmyCo | confidence 4, AmyCo
- XRCC6 (X-ray repair cross complementing 6): confidence 4, UniProtKB-KW
- SAA1 (serum amyloid A1): confidence 3, AmyCo | confidence 4, AmyCo
- XRCC5 (X-ray repair cross complementing 5): confidence 4, UniProtKB-KW
- TLR7 (toll like receptor 7): confidence 4, UniProtKB-KW

Genes annotated directly: confidence 5, MedlinePlus (14):
DNASE1L3 CRP ADA2 ADAMTS13 NCF2 PDCD1 DNASE1 PTPN22 TNFAIP3 HLA-DPB1 HLA-B BANK1 RIPK1 BLK

Genes annotated directly: confidence 5, MedlinePlus | confidence 4, UniProtKB-KW (13):
- C4A (complement C4A (Chido/Rodgers blood group))
- C4B (complement C4B (Chido/Rodgers blood group))
- CR2 (complement C3d receptor 2)
- CTLA4 (cytotoxic T-lymphocyte associated protein 4)
- FCGR2B (Fc gamma receptor IIb)
- IRF5 (interferon regulatory factor 5)
- ITGAM (integrin subunit alpha M)
- LTK (leukocyte receptor tyrosine kinase)
- RASGRP1 (RAS guanyl releasing protein 1)
- STAT4 (signal transducer and activator of transcription 4)
- TLR5 (toll like receptor 5)
- TNFSF4 (TNF superfamily member 4)
- TREX1 (three prime repair exonuclease 1)
